Compounds and their targets, DGIdb
Organism: Homo sapiens
Each line gives the genes, then the name.

ATXN2 (DTC); GLP1R (DTC) -> SJ000059269
ATXN2 (DTC); HRH1 (inhibitor; ChEMBL) -> CLEMASTINE FUMARATE
ATXN2 (DTC); IDH1 (DTC) -> SPHAEROPSIDIN A
ATXN2 (DTC); IDH1 (DTC) -> GNF-PF-1339
ATXN2 (DTC); KDM4A (DTC) -> XANTHOANGELOL F
ATXN2 (DTC); MAPT (DTC) -> XANTHOANGELOL
ATXN2 (DTC); MAPT (DTC) -> DNDI1417932
ATXN2 (DTC); NFE2L2 (DTC) -> SJ000193360
ATXN2 (DTC); RAD52 (DTC) -> AROMOLINE
ATXN2 (DTC); RELA (DTC) -> CUDRAFLAVONE B
ATXN2 (DTC); SMAD3 (DTC) -> GEOPYXIN A
ATXN2 (DTC); SMAD3 (DTC); GMNN (DTC) -> FANGCHINOLINE
ATXN2 (DTC); TP53 (DTC); MAPT (DTC) -> GNF-PF-2968
ATXN2 (DTC); VDR (DTC) -> FLAVOKAWAIN B
AURKA (DTC); AURKB (DTC) -> NERVIANO
AURKA (TTD) -> MLN8054
AURKA (TTD); AURKB (TTD); AURKC (TTD) -> HPP-607
AURKA (TTD); AURKB (TTD); LCK (TTD) -> TOZASERTIB LACTATE
AURKA (inhibitor; ChEMBL); AURKC (inhibitor; ChEMBL); AURKB (inhibitor; ChEMBL) -> TTP-607
AURKA (inhibitor; ChEMBL); AURKC (inhibitor; ChEMBL); AURKB (inhibitor; ChEMBL) -> MK-6592
AURKA (inhibitor; ChEMBL, GuideToPharmacology, TTD); AURKB (inhibitor; GuideToPharmacology, TTD); AURKC (inhibitor; GuideToPharmacology) -> MK-5108
AURKA (inhibitor; ChEMBL, TTD) -> TAS-119
AURKA (inhibitor; ClearityFoundationClinicalTrial) -> ALISERTIB SODIUM
AURKA (inhibitor; GuideToPharmacology) -> N-{3-[(4-{[3-(TRIFLUOROMETHYL)PHENYL]AMINO}PYRIMIDIN-2-YL)AMINO]PHENYL}CYCLOPROPANECARBOXAMIDE
AURKA (inhibitor; GuideToPharmacology); AURKB (inhibitor; GuideToPharmacology) -> AURORA KINASE INHIBITOR II
AURKA (inhibitor; GuideToPharmacology); AURKB (inhibitor; GuideToPharmacology) -> COMPOUND 10 [PMID: 19402633]
AURKA (inhibitor; GuideToPharmacology); AURKB (inhibitor; GuideToPharmacology) -> VIC 1911
AURKA (inhibitor; GuideToPharmacology); AURKB (inhibitor; GuideToPharmacology) -> COMPOUND 46 [PMID: 16451062]
AURKA (inhibitor; GuideToPharmacology); SYK (inhibitor; GuideToPharmacology) -> GSK143
AURKA (inhibitor; MyCancerGenome, TALC) -> TAK901
AURKA (inhibitor; MyCancerGenome, TALC) -> AURORA A KINASE INHIBITOR MK5108
AURKB (DTC); AURKA (DTC); KDR (DTC) -> EUPATORIN
AURKB (TTD) -> BI-831266
AURKB (inhibitor; ChEMBL, MyCancerGenome, TALC); AURKA (inhibitor; ChEMBL, MyCancerGenome, TALC) -> PF-03814735
AURKB (inhibitor; ChEMBL, TTD) -> TAK-901
AURKB (inhibitor; ChEMBL, TTD) -> BI-811283
AURKB (inhibitor; GuideToPharmacology); AURKA (inhibitor; GuideToPharmacology); LRRK2 (inhibitor; GuideToPharmacology) -> XMD-12
AURKB (inhibitor; TALC); AURKA (inhibitor; TALC); AURKC (inhibitor; TALC) -> SN-314
AURKC (TTD); AURKB (TTD) -> AURORA B/C KINASE INHIBITOR GSK1070916A
AURKC (inhibitor; ChEMBL, GuideToPharmacology, MyCancerGenome, TALC, TTD); AURKB (inhibitor; ChEMBL, GuideToPharmacology, MyCancerGenome, TALC, TTD); AURKA (inhibitor; GuideToPharmacology) -> GSK1070916
